Organism: Homo sapiens
Source: GTRD 20.06
Method: at least one ChIP-seq meta-cluster of the factor in the promoter, -1000 to +100 bp from the transcription start site

Bound genes (2770):
AAMDC, AAMP, AASDH, AASDHPPT, AATF, ABCA15P, ABCB9, ABCC5-AS1, ABCF2, ABHD10, ABHD17A, ABHD17B, ABHD18, AC005256.1, AC005280.1, AC005324.5, AC005342.1, AC005393.1, AC005614.1, AC006483.2, AC007250.1, AC007881.3, AC007950.2, AC008875.1, AC010319.3,
AC010333.3, AC010336.1, AC010761.6, AC010976.1, AC010997.3, AC011481.1, AC011498.1, AC011815.1, AC012313.9, AC013726.1, AC015802.4, AC016738.1, AC017083.1, AC019131.1, AC020978.4, AC022364.1, AC022509.4, AC022916.1, AC023509.3, AC023794.6, AC025162.2, AC026191.1, AC053503.5, AC068389.2, AC068831.6,
AC073389.1, AC074032.1, AC074044.1, AC078929.1, AC079305.1, AC083843.2, AC090206.1, AC091212.1, AC091820.2, AC092944.1, AC096920.1, AC103925.1, AC104506.1, AC104662.2, AC106028.2, AC110769.2, AC112220.2, AC114271.1, AC114488.3, AC116025.2, AC117394.2, AC118553.1, AC121338.2, AC128709.1, AC133550.3,
AC134349.1, AC135050.5, AC135178.4, AC135457.1, AC142472.1, AC245140.2, ACAA2, ACACA, ACACB, ACAD8, ACAD9, ACBD5, ACCS, ACER3, ACHE, ACP2, ACP3, ACRBP, ACTB, ACTR2, ACTR3, ACY1, ADA, ADAM10, ADGRD2,
ADGRE2, ADGRE5, ADGRF3, ADM, ADO, ADPRHL1, AEN, AF129075.2, AGAP2-AS1, AGBL3, AGBL5, AGBL5-AS1, AGL, AGMAT, AGR2, AHCYL2, AHSA1, AIFM1, AIMP1, AIMP2, AK2, AK3, AK8, AK9, AKAP1,
AKAP9, AKR1A1, AKR1C3, AKT1S1, AL021878.2, AL022334.2, AL031665.2, AL049780.2, AL050404.1, AL118558.3, AL121790.2, AL121820.2, AL121890.2, AL133551.1, AL137802.2, AL138760.1, AL138831.2, AL138966.2, AL158835.2, AL160291.1, AL160411.1, AL161756.1, AL161937.1, AL353708.3, AL354707.1,
AL356019.1, AL359711.2, AL360012.1, AL365436.2, AL392172.1, AL451042.1, AL451085.1, AL512604.3, AL627171.1, ALCAM, ALDH18A1, ALDH3A2, ALDOA, ALG10, ALG14, ALKBH1, ALKBH3, ALKBH7, AMN, AMN1, AMOT, ANAPC10, ANG, ANGEL1, ANGPTL6,
ANKRD13D, ANKRD49, ANKS3, ANO6, ANP32E, ANTXR2, ANXA2R, AOC1, AP001107.3, AP001107.5, AP001267.1, AP003068.1, AP003419.2, AP1AR, AP1G1, AP1G2, AP1M2, AP2B1, AP3B1, AP3S1, AP3S2, AP4B1, AP4E1, AP4M1, APH1A,
APOLD1, APOM, APP, AREL1, ARFIP1, ARHGAP1, ARHGAP11A, ARHGAP28, ARHGAP32, ARHGAP5, ARHGEF1, ARHGEF2, ARHGEF2-AS2, ARID1A, ARID3B, ARID4A, ARID4B, ARL2, ARL2-SNX15, ARL6IP6, ARMC10, ARMC8, ARMH4, ARPC1A, ARPC3,
ARV1, ASCC1, ASNSD1, ASS1P5, ATAD2B, ATF3, ATF4, ATF5, ATF6, ATF6-DT, ATF7, ATF7-NPFF, ATG12, ATG13, ATG14, ATG5, ATL1, ATM, ATOSA, ATP10B, ATP11B, ATP13A4, ATP2C1, ATP5F1A, ATP5F1B,
ATP5IF1, ATP5ME, ATP5MF, ATP5MF-PTCD1, ATP5MG, ATP6V1H, ATP7A, ATP8B3, ATP9B, ATR, AURKA, AURKB, AVL9, AZI2, B2M, B3GNT3, B4GALNT1, B4GAT1-DT, BAG3, BAG6, BANF1, BAZ1B, BAZ2A, BBLNP1, BCAR3,
BCCIP, BCDIN3D-AS1, BCKDHA, BCKDHB, BCL2L13, BCL2L15, BCL6, BCLAF1, BCS1L, BDNF-AS, BICDL1, BICRAL, BIRC2, BISPR, BLOC1S1, BLOC1S2, BMP2K, BMP4, BMS1, BOD1L1, BOLA1, BRD8, BRIX1, BRK1, BRWD1,
BRWD3, BSCL2, BSN, BST2, BTBD19, BUB1B, BUD31, BX284668.6, BZW2, C12orf76, C15orf62, C16orf95, C16orf95-DT, C19orf48P, C1GALT1, C1orf116, C1orf174, C1orf21, C1QTNF6, C2orf42, C4BPB, C4orf33, C6orf141, C8orf44, C9orf43,
C9orf85, CA13, CA5BP1, CAB39L, CABP1-DT, CACNB3, CACTIN, CACYBP, CAGE1, CALCOCO1, CALM2, CAMK2D, CAND1, CAPN9-AS1, CAPS2, CAPZA1, CARF, CASC3, CASKIN2, CASP7, CASP8AP2, CATSPERD, CATSPERG, CAV1, CBR3-AS1,
CBX3, CCAR1, CCDC107, CCDC18, CCDC30, CCDC32, CCDC51, CCDC59, CCDC63, CCDC77, CCDC86, CCDC88A, CCDC90B, CCDC91, CCDC97, CCNB1, CCNB2, CCNC, CCND2, CCNG1, CCNI, CCNK, CCNT1, CCPG1, CCT2,
CCT3, CCT4, CCT6A, CCT6B, CCT7, CCT8, CD160, CD164, CD22, CD27-AS1, CD276, CD320, CDC123, CDC14A, CDC23, CDC26, CDC42EP4, CDC42SE1, CDCA2, CDCA3, CDCA7P1, CDH11, CDH17, CDK13, CDK4,
CDK5, CDK6, CDKN1B, CDKN2C, CDKN2D, CDS2, CEACAM7, CELSR3, CENPP, CENPT, CENPU, CEP120, CEP290, CEP76, CEP89, CEP95, CEPT1, CERT1, CES2, CETN3, CFAP20, CFAP298, CFAP298-TCP10L, CFAP52, CFAP58,
CFAP58-DT, CFAP68, CFLAR, CHAC1, CHCHD2, CHCHD3, CHCT1, CHD1, CHD2, CHD3, CHEK1, CHM, CHMP2B, CHMP3, CHMP7, CHURC1, CHURC1-FNTB, CIAO2B, CIB1, CIC, CIDEB, CIDECP1, CIRSR, CISD1, CISD2,
CISD3, CLASP1, CLCN3, CLCN6, CLDN16, CLDN23, CLHC1, CLNS1A, CLPTM1, CLSTN1, CLTC, CMC2, CMC4, CMPK1, CNGB1, CNN3, CNNM2, CNOT2, CNOT4, CNOT9, CNPY2, COA1, COA6, COA6-AS1, COG4,
COG5, COG7, COG8, COIL, COL4A2, COMMD1, COMMD4, COMMD6, COMMD9, COP1, COPA, COPE, COPS3, COPS4, COPS5, COPZ1, COQ10A, COQ10B, COQ5, COQ6, COQ8A, COQ8B, COX14, COX15, COX18,
COX6A1, COX6B1, COX6C, COX7A2, COX7A2L, COX8A, COXFA4, CPB2-AS1, CPLANE2, CPSF4, CRACDL, CRAT, CRB3, CREBL2, CRKL, CROCCP3, CRTC2, CRYBG2, CRYL1, CRYM, CRYZ, CSDE1, CSE1L, CSE1L-DT, CSNK1G3,
CSPP1, CSTF1, CSTF3, CSTF3-DT, CSTPP1, CTDNEP1, CTH, CTNNA1, CTNND1, CTR9, CTSB, CTU1, CUEDC1, CUEDC2, CUL9, CUTA, CUTALP, CWC25, CXXC1, CYB561A3, CYB5D1, CYCS, CYP51A1, CYP51A1-AS1, DAGLB,
DAZAP2, DBF4, DBR1, DCAF17, DCAF8, DCBLD2, DCDC1, DCLRE1A, DCLRE1B, DCP1A, DCP1B, DCP2, DCTPP1, DCUN1D4, DDIT3, DDIT4, DDIT4-AS1, DDR1, DDX39A, DDX3X, DDX41, DDX43, DDX49, DDX5, DDX50,
DDX54, DDX56, DDX59, DECR1, DEDD, DELE1, DENND4A, DENND5B-AS1, DEPDC1-AS1, DEPDC4, DET1, DGKA, DGKD, DGLUCY, DHCR7, DHCR7-DT, DHDDS, DHFR, DHRS4-AS1, DHX30, DHX34, DHX38, DKK1, DLAT, DLD,
DLEU2, DLG4, DLGAP1-AS6, DLGAP4, DMAC2, DMRT2, DMTF1-AS1, DMXL2, DNAAF8, DNAI1, DNAI4, DNAI7, DNAJB12, DNAJB9, DNAJC14, DNAJC17, DNAJC19, DNAJC24, DNAJC5, DNAJC7, DNAJC9-AS1, DNAL1, DNMBP, DNMBP-AS1, DOCK6,
DOP1B, DPH2, DPH5, DPH5-DT, DPM2, DPP9, DRAM2, DRC4, DSG1-AS1, DSN1, DTL, DTWD1, DUSP11, DUSP4, DUSP6, DYNC1I2, DYNC2I1, E2F3, EAPP, EBLN3P, EDC3, EDRF1, EDRF1-DT, EEF1A1P23, EEF1G,
EFCAB7, EFHC1, EHBP1, EHD1, EHHADH, EIF1AD, EIF1B, EIF2B1, EIF2B3, EIF3D, EIF3E, EIF3J, EIF3J-DT, EIF4E, EIF4E2, EIF4EBP3, EIF4ENIF1, EIF4G2, EIF4H, EIF5A, EIF5B, ELF1, ELK4, ELL3, ELMOD3,
ELOF1, ELOVL1, ELP2, ELP3, ELP5, ELP6, EMC1-AS1, EMC4, EMC6, EMC7, EME1, EMP1, ENO2, ENO3, ENPP3, ENSA, ENSG00000100101, ENSG00000111780, ENSG00000119812, ENSG00000120709, ENSG00000124593, ENSG00000132832, ENSG00000139323, ENSG00000144785, ENSG00000145391,
ENSG00000166848, ENSG00000167774, ENSG00000169093, ENSG00000181222, ENSG00000184220, ENSG00000186854, ENSG00000196605, ENSG00000197182, ENSG00000203441, ENSG00000205622, ENSG00000212127, ENSG00000214900, ENSG00000215067, ENSG00000219993, ENSG00000223401, ENSG00000223473, ENSG00000223635, ENSG00000223734, ENSG00000223745, ENSG00000224032, ENSG00000224321, ENSG00000224467, ENSG00000224505, ENSG00000224579, ENSG00000224616,
ENSG00000224988, ENSG00000225760, ENSG00000225969, ENSG00000226330, ENSG00000226580, ENSG00000227110, ENSG00000227540, ENSG00000227702, ENSG00000228274, ENSG00000228285, ENSG00000228393, ENSG00000228506, ENSG00000229155, ENSG00000229666, ENSG00000230124, ENSG00000230530, ENSG00000230658, ENSG00000231170, ENSG00000231881, ENSG00000232104, ENSG00000232874, ENSG00000233170, ENSG00000233797, ENSG00000233806, ENSG00000233937,
ENSG00000234076, ENSG00000234336, ENSG00000235790, ENSG00000236021, ENSG00000236514, ENSG00000237352, ENSG00000237945, ENSG00000239523, ENSG00000240875, ENSG00000241057, ENSG00000242797, ENSG00000243024, ENSG00000244879, ENSG00000245750, ENSG00000246250, ENSG00000246263, ENSG00000246323, ENSG00000246560, ENSG00000247844, ENSG00000248161, ENSG00000248480, ENSG00000248503, ENSG00000249345, ENSG00000249898, ENSG00000250061,
ENSG00000250349, ENSG00000250938, ENSG00000251537, ENSG00000253172, ENSG00000253227, ENSG00000254279, ENSG00000254732, ENSG00000254791, ENSG00000254860, ENSG00000254929, ENSG00000255045, ENSG00000255234, ENSG00000255254, ENSG00000255292, ENSG00000255568, ENSG00000255663, ENSG00000255966, ENSG00000256028, ENSG00000256100, ENSG00000256206, ENSG00000256861, ENSG00000257800, ENSG00000257839, ENSG00000257878, ENSG00000258077,
ENSG00000258101, ENSG00000258311, ENSG00000258325, ENSG00000258404, ENSG00000258529, ENSG00000258790, ENSG00000258830, ENSG00000258957, ENSG00000259171, ENSG00000259242, ENSG00000259349, ENSG00000259354, ENSG00000259522, ENSG00000259832, ENSG00000259943, ENSG00000260233, ENSG00000260274, ENSG00000260519, ENSG00000260729, ENSG00000260927, ENSG00000261067, ENSG00000261332, ENSG00000261427, ENSG00000261884, ENSG00000262352,
ENSG00000262728, ENSG00000262879, ENSG00000263307, ENSG00000263884, ENSG00000264659, ENSG00000264920, ENSG00000265008, ENSG00000265257, ENSG00000265883, ENSG00000267179, ENSG00000267261, ENSG00000267321, ENSG00000267598, ENSG00000267640, ENSG00000268173, ENSG00000269054, ENSG00000269145, ENSG00000269590, ENSG00000269921, ENSG00000269968, ENSG00000270024, ENSG00000270673, ENSG00000270729, ENSG00000271040, ENSG00000271269,
ENSG00000271361, ENSG00000271991, ENSG00000272086, ENSG00000272205, ENSG00000272617, ENSG00000272752, ENSG00000272888, ENSG00000273217, ENSG00000273269, ENSG00000273571, ENSG00000273674, ENSG00000273961, ENSG00000273988, ENSG00000274760, ENSG00000275198, ENSG00000275674, ENSG00000276100, ENSG00000276302, ENSG00000276496, ENSG00000277108, ENSG00000277966, ENSG00000278334, ENSG00000278986, ENSG00000279048, ENSG00000279329,
ENSG00000279407, ENSG00000279584, ENSG00000279602, ENSG00000279672, ENSG00000279840, ENSG00000279962, ENSG00000280161, ENSG00000280193, ENSG00000280202, ENSG00000280265, ENSG00000280414, ENSG00000280671, ENSG00000280987, ENSG00000281311, ENSG00000281348, ENSG00000281501, ENSG00000282527, ENSG00000282682, ENSG00000283229, ENSG00000283563, ENTPD1-AS1, ENTPD3-AS1, ENTPD7, EPC1, EPC1-AS1,
EPG5, EPS8, ERAP1, ERBB2, ERCC1, ERCC5, ERCC6L2, ERCC6L2-AS1, ERG28, ERGIC2, ERH, ERLN, ERP29, ERP44, ERVK3-1, ESF1, ESPL1, ESPN, ESR2, ESRRA, ESYT1, ETFRF1, ETV5, ETV6, EVA1C,
EVI5, EXD2, EXOC1, EXOC7, EXOC8, EXOSC2, EXOSC3, EXOSC5, EXTL2, F11R, FAAP24, FABP5P3, FADS1, FADS2, FAF1, FAHD1, FAM133B, FAM135A-AS1, FAM151B-DT, FAM156A, FAM161A, FAM168A, FAM185A, FAM216A, FAM220A,
FAM227B, FAM76B, FAN1, FANCD2, FANCG, FANCL, FAR1, FASTKD1, FASTKD2, FASTKD4, FBXL12, FBXL13, FBXL19, FBXL9P, FBXO16, FBXO22, FBXO24, FBXO27, FBXO4, FBXW11, FBXW7, FCF1, FCHO2, FDXACB1, FEM1B,
FEN1, FES, FEZ2, FGFR1OP2, FH, FIBP, FIG4, FIRRM, FIZ1, FLJ13224, FLJ46284, FLOT1, FLRT3, FMC1, FMC1-LUC7L2, FMN1, FMN2, FNBP4, FNIP1, FOXJ3, FOXP2, FOXP4, FOXP4-AS1, FRK, FRMD4B,
FRMD7, FRS3, FUT8, FUZ, FXYD5, FYTTD1, G3BP2, G6PC3, GABPB1, GABPB2, GALE, GALK2, GALNT5, GALNTL5, GALT, GANC, GAPDH, GARNL3, GART, GAS5, GATC, GBA1, GCC2, GCHFR, GDE1,
GDI2, GEMIN2, GEMIN6, GET3, GGA1, GGA3, GGCT, GGCX, GGPS1, GINS3, GIT2, GLI1, GLIPR1L2, GLYCTK, GMPPA, GNAI3, GNB1L, GNG5, GNL1, GNL2, GNL3, GNPDA2, GNRHR2, GOLIM4, GOLM2,
GOLPH3, GON7, GOSR1, GPA33, GPATCH3, GPATCH4, GPBP1, GPHN, GPN3, GPR176, GPR19, GPRC5D-AS1, GRHL2, GRHL2-DT, GRK6, GRPEL2, GRWD1, GSDMD, GSDME, GSPT1, GSTA4, GSTCD, GSTK1, GSTO2, GTF2H3,
GTF3C6, GTPBP1, GTPBP3, GTPBP8, GTSE1, GTSE1-DT, GUCD1, GULP1, H2AC11, H2AC21, H2AC8, H2BC11, H2BC21, H2BC6, H2BC8, H3C11, H3C12, H3C4, H3C6, H4C1, H4C16, H4C2, H4C4, H4C8, HACD1,
HACD2, HADHA, HADHB, HAGH, HAL, HAPLN2, HARBI1, HARS1, HARS2, HAT1, HAUS2, HAX1, HCFC1R1, HCG27, HDAC4, HDAC4-AS1, HDAC7, HDGF, HDGFL2, HEBP2, HECTD1, HELB, HERC1, HEXA, HEXA-AS1,
HEXIM1, HEXIM2, HIBCH, HIKESHI, HILPDA, HILPDA-AS1, HINT3, HIPK1, HIPK1-AS1, HIRA, HIST1H3C, HMBOX1, HMGCL, HMOX1, HNF1A, HNF1A-AS1, HNF4A, HNMT, HNRNPA1, HNRNPA2B1, HNRNPH1, HNRNPH3, HNRNPK, HNRNPLL, HNRNPMP2,
HOMER1, HOOK1, HOXA-AS3, HOXA11, HOXA11-AS, HOXA13, HOXA3, HOXA5, HOXA6, HOXC-AS2, HRH1, HSD17B11, HSD17B2, HSH2D, HSP90AB1, HSP90B1, HSPA1B, HSPA5, HSPA5-DT, HSPA9, HYCC1, HYCC2, HYOU1, HYPK, IARS1,
IBTK, ICE1, ID3, IDH1, IDH1-AS1, IFI35, IFT122, IFT172, IFT46, IFT56, IGBP1, IGF2BP3, IGFL4, IGFLR1, IGHMBP2, IK, IL11RA, IL1R2, IL4I1, ILF3, ILF3-DT, ILK, ILRUN, ILRUN-AS1, IMP4,
IMPA1, ING1, INO80D, INTS12, INTS13, INTS4, INTS9, INVS, IPMK, IPO4, IPO7, IRF2BP2, IRF7, ISCA2, ISL2, IST1, ISY1, ISY1-RAB43, ITFG2, ITFG2-AS1, ITGA3, ITGA7, ITGB1, ITGB1-DT, ITGB3BP,
ITGB5, ITPRIPL2, ITSN1, IWS1, IZUMO4, KANK1, KANK2, KANSL1-AS1, KAT5, KAT8, KBTBD2, KBTBD3, KBTBD6, KBTBD6-DT, KCNIP2-AS1, KCNK1, KCNQ4, KCNV1, KCTD9, KDM1A, KDM3A, KDM4A, KDM4B, KDM4D, KDM5A,
KGD4, KHDC4, KIAA0753, KIAA1143, KICS2, KIF15, KIF20A, KIFAP3, KLC4, KLHDC10, KLHDC9, KLHL20, KLHL27, KLHL28, KLHL7, KMT2B, KNL1, KPNA4, KRR1, KRT15, KRT18, KRT7, KRT8, KRTCAP2, KTN1,
LACTB2, LAMP1, LAMTOR5, LAMTOR5-AS1, LAPTM4A, LARS1, LAS1L, LBHD1, LBR, LDLR, LEKR1, LEMD2, LEO1, LETMD1, LFNG, LGALS8, LGR5, LIAS, LIAT1, LIMA1, LIN7C, LIN9, LINC00112, LINC00479, LINC00857,
LINC00881, LINC00933, LINC00941, LINC01132, LINC01134, LINC01144, LINC01235, LINC01260, LINC01275, LINC01392, LINC01511, LINC01806, LINC01843, LINC01954, LINC01964, LINC02288, LINC02709, LINC02739, LINC02889, LINC02901, LINC02983, LINC03011, LINC03040, LINC03146, LMAN1L,
LMNTD2, LNCTAM34A, LOC100506235, LOC101928053, LOC101929566, LOC105369885, LOC105369908, LOC105370532, LOC105370921, LOC105371430, LOC105372480, LOC105376292, LOC107984643, LOC122526780, LOC124900291, LOC124900430, LOC124902280, LOC124902453, LOC124902595, LOC124902629, LOC124903567, LOC124903956, LOC124904154, LOC127814295, LONP1,
LPIN3, LRBA, LRCH4, LRP6, LRR1, LRRC1, LRRC40, LRRC46, LRRC57, LRRC8A, LRRC8B, LSG1, LSM5, LSM8, LTA4H, LTB4R2, LTBR, LTN1, LURAP1L-AS1, LUZP1, LYPD5, LYSMD3, LZIC, MAD1L1, MAD2L1,
MAGOHB, MAIP1, MAN2C1, MANCR, MANF, MAP1S, MAP2K5, MAP2K7, MAP3K13, MAP3K5, MAP3K8, MAP4K5, MAPK1IP1L, MARCHF6, MARCHF6-DT, MARK3, MAST4, MASTL, MATR3, MB, MBD1, MBD4, MBD6, MBLAC2, MC1R,
MCCC2, MCEE, MCM4, MCM7, MCMBP, MCOLN1, MCPH1-DT, MCRS1, MCTP2, MDGA1, MDH1, MDH1B, MED10, MED11, MED18, MED19, MED21, MED22, MED23, MEF2A, MEIS1, MEN1, MEPCE, METAP1, METAP2,
Metazoa_SRP, METTL16, METTL18, METTL25, METTL2B, METTL8, MFSD8, MGAT1, MGAT2, MGAT3, MGME1, MGRN1, MGST2, MGST3, MIGA1, MIGA2, MINCR, MINDY3, MIR3124, MIR3912, MIR3913-1, MIR4482, MIR4512, MIR4519, MIR4638,
MIR4734, MIR4754, MIR4795, MIR5091, MIR5689HG, MIR5787, MIR762HG, MIRLET7IHG, MITD1, MKLN1, MLEC, MLKL, MLLT10, MMAB, MMADHC, MON1A, MON2, MORF4L1, MORN4, MPDU1, MPDU1-AS1, MPHOSPH10, MPHOSPH9, MPLKIP, MPZL1,
MPZL3, MRE11, MRFAP1L1, MRPL1, MRPL16, MRPL18, MRPL2, MRPL21, MRPL24, MRPL27, MRPL3, MRPL30, MRPL33, MRPL34, MRPL39, MRPL40, MRPL42, MRPL43, MRPL46, MRPL47, MRPL55, MRPL9, MRPS10, MRPS11, MRPS15,
MRPS16, MRPS17, MRPS18B, MRPS18C, MRPS22, MRPS23, MRPS27, MRPS28, MRPS31P5, MRPS33, MRPS7, MRPS9-AS2, MRS2, MRTFA, MSH3, MSL1, MSLN, MTCP1, MTERF2, MTFMT, MTHFD2, MTHFD2L, MTHFR, MTIF3, MTLN,
MTMR4, MTO1, MTPAP, MTPN, MTRFR, MTUS1, MVB12A, MVK, MYBPC1, MYC, MYEOV, MYH9, MYNN, MYO15B, MYO19, MYSM1, N4BP2L2, NAA30, NAA38, NAA60, NAALADL2, NAB2, NABP1, NABP2, NACA,
NADSYN1, NAF1, NAGK, NAGLU, NAPA, NAPSA, NARS1, NAXE, NBAS, NBEAL1, NBPF1, NCBP2, NCBP2AS2, NCKAP1L, NCKAP5L, NCOR2, NCSTN, NDC1, NDRG1, NDUFA2, NDUFA3, NDUFA5, NDUFA6, NDUFA6-DT, NDUFA7,
NDUFAF5, NDUFAF6, NDUFB2, NDUFB3, NDUFB5, NDUFC1, NDUFS2, NDUFS7, NDUFV1, NDUFV1-DT, NDUFV2, NECAB3, NECAP2, NECTIN2, NEK2, NEK2-DT, NEK9, NELFA, NEMF, NEMP1, NEO1, NFATC4, NFE2L1, NFE2L1-DT, NFE2L2,
NFIA, NFKBIZ, NFS1, NFYC, NGDN, NGEF, NGLY1, NGRN, NHLRC2, NHLRC3, NIBAN2, NIFK-AS1, NIP7, NIPAL1, NIPAL3, NIPSNAP2, NIT1, NKAPD1, NKIRAS1, NLE1, NLGN1, NME1, NME1-NME2, NMNAT1, NMRK1,
NOC2L, NOL10, NOL11, NOL12, NOL4L, NOL6, NOL8, NOP10, NOP2, NOP56, NOS3, NOSIP, NOSTRIN, NPAS1, NPAT, NPC2, NPM1, NPM3, NPTN, NQO1, NQO1-DT, NR1H3, NR2F1, NR2F1-AS1, NR4A2,
NRDC, NRL, NRXN3, NSL1, NSMCE1, NSMCE1-DT, NSMCE2, NSRP1, NT5DC1, NUBP2, NUCB2, NUCLEOLIN, NUDT2, NUDT5, NUDT8, NUDT9, NUF2, NUP107, NUP133, NUP155, NUP214, NUP37, NUP42, NUP54, NUP62,
NUP88, NUP98, NUTM1, NXN, OARD1, OAS3, OAZ3, ODAD3, ODF2L, OGA, OGFOD2, OIP5, OLMALINC, OOEP, OPA1, OR1X5P, OR2Q1P, ORC2, ORC3, OSBPL3, OSCAR, OSER1, OSER1-DT, OSTF1, OTUD7A,
OVOL2, OXSR1, PABPN1, PAIP1, PAIP2, PAPOLA, PARN, PARP2, PARP9, PARPBP, PATL1, PATL1-DT, PATL2, PBRM1, PBX1, PBX2, PCAT7, PCBP1-AS1, PCBP2, PCDH1, PCDHGA11, PCF11, PCNP, PDAP1, PDCD6,
PDCD6IP, PDE4A, PDE4DIPP6, PEF1, PELATON, PELP1, PELP1-DT, PEX1, PEX11A, PEX11B, PEX13, PEX3, PFDN2, PFKFB2, PFKFB4, PFKM, PGAP2, PGBD4, PGCKA1, PGD, PHACTR4, PHF14, PHLDA1, PHLPP1, PIF1,
PIGB, PIGBOS1, PIGK, PIGL, PIGO, PIGO-AS1, PIGP, PIGT, PIGW, PIH1D1, PIH1D2, PIK3C2B, PIK3CD, PIK3CD-AS2, PIK3R2, PIM1, PIP4P1, PIP5K1B, PISD, PITHD1, PITPNM1, PIWIL1, PIWIL2, PIWIL4, PKM,
PKP2, PLA2G15, PLA2G4C, PLA2G6, PLBD1, PLEKHA6, PLEKHA8P1, PLEKHG2, PLK4, PLOD3, PLS1, PLSCR4, PLXDC1, PLXNA2, PLXNB1, PMAIP1, PMEL, PMM1, PMS2, PMVK, PNKD, PNPLA8, PNPO, PNRC2, POC1B-GALNT4,
POC5, POLA2, POLD2, POLD4, POLDIP3, POLE3, POLG, POLG-DT, POLG2, POLK, POLR1F, POLR1G, POLR1H, POLR1HASP, POLR2H, POLR2I, POLR2K, POLR3A, POLR3B, POLR3G, POP1, POP4, POP5, POP7, POR,
POU2F1, PPAN, PPFIA3, PPFIBP1, PPHLN1, PPIA, PPID, PPIEL, PPIG, PPM1H, PPOX, PPP1CB, PPP1R10, PPP1R11, PPP1R13L, PPP1R15A, PPP2R1A, PPP2R3C, PPP2R5C, PPP3R1, PPP4R3A, PPP4R3B, PPP4R3B-DT, PPRC1, PRADC1,
PRANCR, PRC1, PRCC, PRDM10, PRDM10-DT, PRH1, PRH1-PRR4, PRKAB1, PRKAB1-AS1, PRKAG1, PRKCH, PRKCH-AS1, PRKCI, PRKCSH, PRKDC, PRKG1-AS1, PRKG2-AS1, PRMT5, PRMT5-DT, PRMT7, PROCR, PRORP, PROSER1, PRPF31, PRPF38B,
PRPF4, PRPF40A, PRPF40B, PRR14, PRR15L, PRR3, PRR4, PRR5L, PRRG1, PRRG2, PRSS16, PRSS22, PSMA1, PSMA3, PSMA3-AS1, PSMA4, PSMA5, PSMB10, PSMB6, PSMB7, PSMB8, PSMB9, PSMD14, PSMD14-DT, PSMD4,
PSMD5, PSMD9, PSME2P3, PSMG2, PSPH, PSTK, PTBP1, PTBP2, PTCD1, PTCD2, PTEN, PTGES2, PTGES2-DT, PTGES3, PTK2B, PTMA, PTP4A1, PTPA, PTPDC1, PTPN4, PTPRB, PTPRE, PTPRG, PTPRO, PTPRS,
PTRH1, PUS10, PUS7L, PWP1, PWWP3A, PXMP2, PYGB, PYM1, QSER1, R3HDM2, R3HDML-AS1, RAB10, RAB11A, RAB18, RAB27A, RAB30, RAB30-DT, RAB33B, RAB35, RAB3IP, RAB3IP-DT, RAB5B, RAB5IF, RAB7A, RABAC1,
RABGAP1, RACGAP1, RACK1, RAD1, RAD23B, RAD51, RAD51C, RAD52, RAD9B, RAET1L, RALB, RALBP1, RALGPS1, RANGAP1, RAP2B, RAPGEF3, RAPGEF6, RASA1, RASAL2-AS1, RASSF7, RB1, RB1CC1, RBBP5, RBBP8, RBCK1,
RBIS, RBM12B, RBM12B-DT, RBM15-AS1, RBM19, RBM28, RBM34, RBM47, RBM48, RBM7, RBPJ, RCCD1, RCHY1, RDH10, RDH13, REG4, REPIN1, REXO4, RFC1, RFT1, RFX3, RFX5, RFX5-AS1, RGS2, RGS5,
RGS9, RHEB, RHOA, RHOF, RIDA, RIN2, RIOK1, RIOK2, RIPK4, RITA1, RMI1, RMP24, RMRP, RN7SK, RN7SKP134, RN7SKP192, RN7SL2, RN7SL346P, RN7SL832P, RNA5SP146, RNA5SP21, RNASE4, RNASEK, RNASEK-C17orf49, RND1,
RNF113A, RNF13, RNF138, RNF139, RNF139-DT, RNF145, RNF181, RNF187, RNF220, RNF25, RNF41, RNF43, RNF6, RNH1, RNPEP, RNPEPL1, RNU11, RNU12, RNU2-17P, RNU2-63P, RNU4-1, RNU4-2, RNU5A-1, RNU5B-1, RNU5D-1,
RNU5E-1, RNU5E-4P, RNU5E-6P, RNU6-1318P, RNU6-7, RNU6-847P, RNU6-92P, RNU7-27P, RNVU1-22, RNVU1-3, ROCK2, ROMO1, RPA1, RPA2, RPAIN, RPAP1, RPAP2, RPL10, RPL10P15, RPL15, RPL17, RPL17-C18orf32, RPL23A, RPL27A, RPL31,
RPL35, RPL36, RPL37, RPL37A, RPL37A-DT, RPL4, RPL41, RPL5, RPL6, RPL7, RPL7A, RPL7L1, RPL7L1P8, RPL9, RPP30, RPPH1, RPRD2, RPS12, RPS13, RPS14, RPS16, RPS19, RPS20P17, RPS24, RPS27,
RPS27A, RPS28, RPS5, RPS6KA1, RPS6KA5, RPTOR, RRAGA, RRAS, RRBP1, RRM2B, RRN3P1, RRP15, RRP8, RSF1, RSL1D1, RSL24D1, RSPH1, RSPH1-DT, RSRC1, RSU1, RTCA, RTF1, RTKN, RTN4IP1, RTTN,
RUBCN, RWDD1, S100A14, S100A16, S100A2, SAAL1, SACM1L, SAE1, SAMD12, SAMTOR, SAP30BP-AS1, SAP30L, SAPCD2, SARM1, SASS6, SATB2-AS1, SBF2-AS1, SCAF11, SCAMP2, SCFD1, SCLT1, SCN1B, SCN3B, SCOC, SCRN2,
SCRN3, SCYL2, SDAD1, SDAD1P3, SDC4, SDE2, SDHAF3, SDHD, SDSL, SEC11A, SEC22B, SEC23A, SEC23IP, SEC24C, SECISBP2L, SEH1L, SELENOH, SELENOI, SELENOK, SELENOP, SEM1, SEMA4D, SENP1, SENP7, SEPSECS,
SEPTIN7, SEPTIN7-DT, SERF2, SERINC4, SERPINH1, SERTAD2, SET, SETD3, SETDB1, SETDB2, SF3A3, SF3B2, SF3B3, SF3B4, SFI1, SFN, SGO2, SH2B1, SH2B3, SH3BGRL2, SH3BP1, SH3BP5L, SH3D19, SH3RF2, SHBG,
SHC4, SHISA5, SHROOM3, SIAH1, SIGMAR1, SIKE1, SIL1, SINHCAF, SIRT4, SIRT6, SIX4, SLC12A6, SLC12A9, SLC16A13, SLC17A5, SLC18B1, SLC22A11, SLC23A1, SLC25A17, SLC25A23, SLC25A26, SLC25A40, SLC25A44, SLC25A45, SLC25A53,
SLC26A5, SLC27A5, SLC28A2-AS1, SLC30A6, SLC30A7, SLC30A9, SLC33A1, SLC35A1, SLC35A3, SLC35B3, SLC35B4, SLC37A1, SLC38A1, SLC38A2, SLC38A6, SLC39A10, SLC39A6, SLC39A8, SLC39A9, SLC3A2, SLC4A1AP, SLC52A3, SLC60A1, SLC61A1, SLC67A1,
SLC6A1, SLC71A1, SLC7A6OS, SLC9B1, SLC9B2, SLFN5, SLIRP-OT1, SLPI, SLU7, SLX4IP, SMAD1, SMAD3-AS1, SMAD7, SMAGP, SMAP2, SMARCA2, SMARCC1, SMARCC2, SMCR8, SMG7, SMG7-AS1, SMIM30, SMYD4, SMYD5, SNAPC3,
SNAPC5, SNHG1, SNHG11, SNHG16, SNHG21, SNHG25, SNHG29, SNHG5, SNHG8, SNORA13, SNORA14B, SNORA24, SNORA50C, SNORD101, SNORD104, SNORD105, SNORD12C, SNORD1C, SNORD24, SNORD25, SNORD26, SNORD42B, SNORD58A, SNORD58B, SNORD59A,
SNORD95, SNRNP200, SNRNP27, SNRPB, SNRPC, SNRPD3, SNRPE, SNUPN, SNW1, SNX13, SNX5, SOD1P1, SOD2, SON, SORD, SOX2-OT, SP2, SP4, SPA17, SPAG9, SPATA1, SPATS2, SPATS2L, SPCS2, SPG21,
SPICE1, SPNS1, SPOP, SPRED1, SPRED2, SPRTN, SPRY4, SPRYD4, SPRYD7, SPSB3, SPTLC3, SPTY2D1, SRCAP, SRCIN1, SREK1, SRGAP3, SRRM1, SRRM2, SRRT, SRSF10, SRSF11, SRSF3, SRSF5, SRSF7, SS18,
SSBP1, SSBP2, SSPN-AS1, SSU72, ST20, ST20-MTHFS, ST3GAL3, ST3GAL4, ST7-AS1, ST7-OT4, ST7L, STAG3L5P, STAM2, STARD5, STAT6, STEEP1, STIL, STIM1, STIM1-AS1, STING1, STK36, STN1, STPG1, STPG4, STT3A,
STT3A-AS1, STT3B, STUB1, STX4, STX6, STX8, STXBP1, SUCLA2, SUCO, SUGCT, SUPT3H, SUPT4H1, SUPT5H, SUPT7L, SUPV3L1, SUV39H2, SWT1, SYMPK, SYNCRIP, SYNGAP1, SYS1, SYS1-DBNDD2, SYVN1, SZRD1, SZT2,
TADA1, TAF10, TAF13, TAFA2, TANC1, TANK, TAPBPL, TARBP2, TASOR2, TATDN3, TAX1BP3, TBC1D17, TBC1D4, TBC1D8, TBCB, TBCC, TBCCD1, TBCK, TBK1, TBL2, TCAF1, TCAIM, TCERG1, TCP1, TCTA,
TDP2, TDRD1, TDRD3, TENT2, TEP1, TEX14, TEX2, TFAP2A, TFG, TFPT, TGFBR2, TGOLN2, THADA, THAP11, THAP2, THAP5, THAP6, THAP8, THEM4, THG1L, THOC1, THOC5, THOC6, THRAP3, THUMPD3,
TIA1, TIAL1, TIGD4, TIMM10, TIMM22, TIMM44, TIMM8B, TJP3, TLCD1, TLE4, TLL2, TLN2, TM2D1, TM2D2, TM4SF4, TM7SF2, TM9SF2, TM9SF4, TMA7, TMBIM1, TMBIM4, TMBIM6, TMC4, TMC5-AS1, TMED5,
TMED7, TMED7-TICAM2, TMEM106C, TMEM116, TMEM123, TMEM138, TMEM150B, TMEM161A, TMEM167A, TMEM18, TMEM18-DT, TMEM184A, TMEM198B, TMEM208, TMEM216, TMEM248, TMEM258, TMEM33, TMEM39A, TMEM62, TMEM87A, TMEM97, TMTC2, TMTC3, TMX2,
TMX2-CTNND1, TNFRSF10B, TNFRSF10B-AS1, TNFRSF12A, TNFRSF14, TNKS2-DT, TNPO3, TOGARAM1, TOMM20, TOMM22, TOMM40L, TOMM6, TOMM7, TOP3A, TOPORS, TOR1AIP1, TP53I3, TPBG, TPI1P2, TPP2, TPRKB, TPRN, TRAPPC13, TRDMT1, TRIAP1,
TRIB1, TRIM15, TRIM41, TRIM46, TRIM56, TRIM59, TRIP11, TRIP12, TRMO, TRMT13, TRMT1L, TRMT61B, TRNAU1AP, TSACC, TSC22D1, TSEN54, TSFM, TSG101, TSKU, TSN, TSPAN12, TSTD3, TTBK2, TTC1, TTC13,
TTC16, TTC3, TTC32, TTC33, TTC5, TTI2, TTLL13, TUBA4A, TUBA4B, TUFT1, TWNK, TXNDC17, TXNDC9, TXNL1, TXNL4B, TXNRD1, TYW1B, TYW3, TYW5, TZMP1, UBAP1, UBAP2, UBAP2L, UBB, UBE2D3,
UBE2M, UBE2Q1, UBE2Q2P1, UBE3D, UBE4B, UBP1, UBR4, UGP2, UGT1A6, ULK4, UMPS, UNC13D, UNC45A, UNC5B-AS1, UPF2, UPP1, UQCC1, UQCC3, UQCC6, UQCR10, URM1, UROS, USP1, USP15, USP2,
USP2-AS1, USP32, USP37, USP38, USP38-DT, USP40, USP5, USP53, USP54, UTP11, UTP25, UTP3, UTP4, UTRN, VAMP4, VAMP8, VCPIP1, VDAC3, VDR, VEGFA, VIM, VIM-AS1, VIPAS39, VMA22, VPS13B,
VPS13B-DT, VPS29, VPS33A, VPS33B, VPS33B-DT, VPS39, VPS45, VPS50, VRK3, VSNL1, VTI1A, VTRNA1-2, WARS2, WARS2-AS1, WASF2, WASHC3, WASHC5, WBP4, WDCP, WDFY3, WDFY3-AS2, WDPCP, WDR12, WDR55, WDR62,
WDR7, WDR75, WDR83, WDR83OS, WDR89, WDR93, WDSUB1, WEE1, WEE2-AS1, WHAMM, WNT11, WNT8A, WTAP, XKR9, XPC, XPO1, XRCC4, XRCC5, XRRA1, XTBD1, YARS2, YBX3, YJU2, YME1L1, YOD1,
YTHDF3, YWHAZ, Y_RNA, Z93241.1, Z98884.1, Z98941.1, ZBED5, ZBED8, ZBTB20, ZBTB26, ZBTB37, ZBTB4, ZBTB5, ZBTB7C, ZC2HC1A, ZC3H10, ZC3H12D, ZC3H13, ZC3H4, ZCRB1, ZCWPW1, ZCWPW2, ZDHHC6, ZFAND2B, ZFAND5,
ZFAS1, ZFC3H1, ZFP90, ZFYVE16, ZFYVE19, ZFYVE26, ZFYVE27, ZMAT5, ZMPSTE24, ZNF142, ZNF143, ZNF143-AS1, ZNF18, ZNF2, ZNF213-AS1, ZNF217, ZNF248, ZNF250, ZNF254, ZNF271P, ZNF28, ZNF281, ZNF302, ZNF335, ZNF341-AS1,
ZNF384, ZNF391, ZNF395, ZNF408, ZNF410, ZNF442, ZNF460, ZNF487, ZNF503, ZNF503-AS2, ZNF514, ZNF524, ZNF562, ZNF575, ZNF580, ZNF581, ZNF627, ZNF629, ZNF639, ZNF675, ZNF684, ZNF689, ZNF700, ZNF706, ZNF710,
ZNF749, ZNF765, ZNF775, ZNF780A, ZNF789, ZNF813, ZNF83, ZNF830, ZNF839, ZNFX1, ZNHIT1, ZNRD2, ZSCAN2, ZSCAN21, ZSCAN26, ZSCAN29, ZSCAN30, ZWILCH, ZXDC, ZZZ3

Factor: ZNF266 (zinc finger protein 266)
